Organism: Homo sapiens
Source: Harmonizome dataset GWASdb SNP-Disease Associations
Set type: disease
Association: gene-disease associations by manual GWAS curation
Measurement: genetic association by data aggregation from genome-wide association and other genetic association studies

Genes (96):
FGFR2, CHRNA3, ADH1B, ADH7, KITLG, MSMB, SMAD7, CDK10, HYKK, ALDH2, ITGA6, IRF4, IKZF1, ARID5B, HNF1B, BARD1, TERT, HELQ, NAA25, PIGU, PDLIM5, CDKN2B-AS1, CASC15, TYR, ADH1C,
BAK1, GABBR1, RTEL1, PADI6, RBMS3, APOM, COL5A3, MSH5, POLR1HASP, CWF19L1, PSCA, NR5A2, ACOXL, CLPTM1L, EEFSEC, SLC22A3, POU2AF3, SP140, EMBP1, IL33R, LMTK2, TNFRSF19, PLA2G6, FARP2, LSP1,
HELZ2, PRKD2, RHPN2, EHBP1, PHLDB1, CDH1, MECOM, SAXO5, FCRL5, THADA, RNF146, ITGA9, MAP1LC3B2, COL1A1, OPRD1, CTBP2, RAD51B, MT1A, CEBPE, MTAP, ZNF230, TNRC6B, TGM5, ACTA2, LINC00299,
EIPR1, ABCC4, JAZF1, RYR2, CTDSPL, UCK2, KCNE4, HAPLN1, PKHD1, CPEB1, ST6GALNAC3, SDCCAG8, KCNMB2, GRIK1, FBN1, SPATA22, IL1RAP, PARD3, HCN1, CEMIP, HLA-F

Gene set: pharynx cancer
A gastrointestinal system cancer that is located_in the pharyx. (Human Disease Ontology, DOID_0060119)
Link: http://jjwanglab.org/gwasdb/gwasdb2/gwasdb2/go_trait/DOID:0060119
